Organism: Danio rerio
Source: Gene Ontology annotations
Aspect: biological process
Evidence codes: IBA biological aspect of ancestor; IEA electronic annotation; ISS sequence or structural similarity

Genes annotated directly (1):
- ctps1a (CTP synthase 1a): involved in, IEA; ISS; IBA

Genes annotated directly: involved in, IEA (9):
ctps1b, nme9, nme3, nme2a, nme4, nme2b.1, nme5, nme7, nme6

Further genes annotated to more specific terms (6):
si:ch211-243j20.2, uck1, uck2a, uck2b, uckl1a, uckl1b

GO term: CTP biosynthetic process
The chemical reactions and pathways resulting in the formation of CTP, cytidine 5'-triphosphate.
Identifier: GO:0006241
Synonyms: CTP anabolism; CTP biosynthesis; CTP formation; CTP synthesis
Parent terms: is a nucleoside triphosphate biosynthetic process; is a pyrimidine ribonucleoside triphosphate biosynthetic process; is a pyrimidine ribonucleotide biosynthetic process; is a CTP metabolic process
Child terms with annotated genes: 'de novo' CTP biosynthetic process (2); CTP salvage (6)
